Organism: Homo sapiens
Source: Rat Genome Database disease ontology annotations
Evidence codes: EXP inferred from experiment; IAGP association of genotype and phenotype; ISS sequence or structural similarity

Genes annotated directly (2):
- HPSE2 (heparanase 2 (inactive)): EXP from CTD PMID:20560209; IAGP from ClinVar; IAGP from ClinVar PMID:16199547; 2 more
- LRIG2 (leucine rich repeats and immunoglobulin like domains 2): EXP from CTD

Disease: urofacial syndrome
A syndrome that is characterized by inverted facial expressions in association with a severe and early-onset form of dysfunctional urinary voiding.
Identifier: DOID:0050816
Synonyms: hydronephrosis-inverted smile; hydronephrosis with peculiar facial expression; Inverted smile and occult neuropathic bladder; inverted smile-neurogenic bladder; Ochoa syndrome; partial facial palsy with urinary abnormalities
Parent terms: is a autosomal recessive disease; is a urinary system disease; is a syndrome; is a Facies
Child terms with annotated genes: Urofacial Syndrome 2 (1); Urofacial Syndrome 1 (1)
